Organism: Homo sapiens
Source: DSigDB
Evidence: ChEMBL activity

Targets (1):
- EHMT2 (euchromatic histone lysine methyltransferase 2): Potency 15848.9 nM

Compound: Dexbrompheniramine
